GO term: U7 snRNP
Species: Mus musculus
Database: Gene Ontology annotations
Description: A ribonucleoprotein complex that contains the U7 snRNA and is required for the 3'-end processing of replication-dependent histone pre-mRNAs.
Identifier: GO:0005683
Synonyms: snRNP U7
Parent terms: is a small nuclear ribonucleoprotein complex
Aspect: cellular component
Evidence codes: IBA biological aspect of ancestor; IDA direct assay; IEA electronic annotation; ISO sequence orthology; ISS sequence or structural similarity

Genes annotated directly (7):
- Lsm11 (U7 snRNP-specific Sm-like protein LSM11): part of, IDA PMID:12975319; ISS; IBA; IEA; 1 more
- Snrpf (small nuclear ribonucleoprotein polypeptide F): part of, ISS; ISO
- Snrpd3 (small nuclear ribonucleoprotein D3): part of, ISS; IEA; ISO
- Snrpg (small nuclear ribonucleoprotein polypeptide G): part of, ISS; ISO
- Lsm10 (U7 snRNP-specific Sm-like protein LSM10): part of, ISS; IEA; ISO; ISO PMID:11574479
- Snrpb (small nuclear ribonucleoprotein B): part of, ISS; IEA; ISO
- Snrpe (small nuclear ribonucleoprotein E): part of, ISS; ISO
